cytolysis
Pseudomonas aeruginosa PAO1, Gene Ontology annotations

The rupture of cell membranes and the loss of cytoplasm.

Identifier: GO:0019835
Parent terms: is a cellular process
Child terms with annotated genes: cytolysis in another organism (2)
Aspect: biological process
Evidence codes: IDA direct assay; IEA electronic annotation

Genes annotated directly (2):
- PA3866 (pyocin protein): involved in, IDA PMID:7721800; IEA
- pys2 (pyocin-S2): involved in, IDA PMID:8491711; IEA

Further genes annotated to more specific terms (2):
- plcH (hemolytic phospholipase C)
- PA0122 (hypothetical protein)
